Organism: Rattus norvegicus
Source: miEAA, GO Annotations indirect mature

microRNAs (1):
- rno-miR-34a-5p

microRNA set: conditioned taste aversion (GO:0001661)
